# Diabetic Nephropathies

Organism: Rattus norvegicus
Source: miEAA, miRWalk Diseases mature

microRNAs (2):
rno-miR-25-3p, rno-miR-92b-3p
